Organism: Homo sapiens
Source: Harmonizome dataset HMDB Metabolites of Enzymes
Set type: metabolite
Association: protein-metabolite associations by manual literature curation
Measurement: association by literature curation

Genes (26):
MOGAT2, DGAT1, GPAT3, PNLIPRP3, PNPLA3, LIPE, APOC2, MGLL, MTTP, LIPC, LIPG, PNLIP, CEL, PNPLA2, DGAT2, MOGAT1, PNPLA4, CES1, LIPF, PNLIPRP1, PLIN4, PLB1, LPL, PNLIPRP2, MOGAT3,
P4HB

Gene list: TG(18:2(9Z,12Z)/18:1(9Z)/22:4(7Z,10Z,13Z,16Z))[iso6]
Link: http://www.hmdb.ca/metabolites/HMDB10486
